Asio flammeus: curated Gene Ontology annotations
Source: UniProt-GOA
Evidence codes: ISS sequence or structural similarity

mitochondrial inner membrane (cellular component, GO:0005743)
- MT-CYB (Cytochrome b): located in, ISS
